Organism: Rattus norvegicus
Source: Alliance of Genome Resources disease annotations
Evidence codes: IEA electronic annotation

Associated genes (1):
- Nlrp12 (NLR family, pyrin domain containing 12): implicated via orthology, IEA based on NLRP12 (Hsa)

Disease: familial cold autoinflammatory syndrome 2
A familial cold autoinflammatory syndrome characterized by autosomal dominant inheritance that has material basis in heterozygous mutation in the NLRP12 gene on chromosome 19q13.
Identifier: DOID:0090063
Synonyms: FCAS2; NLRP12-associated hereditary periodic fever syndrome; NLRP12-related condition
Parent terms: is a autosomal dominant disease; is a familial cold autoinflammatory syndrome
